NCI-H1693
Homo sapiens, Harmonizome dataset Klijn et al., Nat. Biotechnol., 2015 Cell Line Gene Mutation Profiles

disease: adenocarcinoma; non-small cell lung cancer (lung primary) (Cell Line Ontology, CLO_0008012)

Set type: cell line
Association: gene-cell line associations by mutation of gene in cell line
Measurement: single nucleotide polymorphism by microarray

Genes (100):
ABCA3, ACAP2, ACTR3B, AKAP8, AP1B1, ARNT, ASPH, ASXL1, ATP7A, ATR, BDP1, BICRAL, BRIP1, BRWD1, BTAF1, CCSAP, CEP78, CLIP4, COG6, COL1A1, COLGALT1, COQ5, CRYBG3, CTCFL, CYFIP1,
DCAF8, DDX42, DEDD2, DENND1A, DNAJC13, DYNC1LI2, FAM114A2, FASN, IFIT3, KANSL3, KDM5C, KDM6B, KIDINS220, KIT, MAGI3, MAP4K4, ME1, METTL22, MTA1, MUTYH, MYO9A, N4BP2, NUDT17, ODF2, OPA1,
OPHN1, PABPC5, PAIP2B, PER1, PHLDB2, PIKFYVE, PLBD1, PPA2, PURA, QSOX2, RALY, RANBP2, RBBP6, RBM22, RELB, RERE, RGP1, RPAP2, RPS29, RTKN2, SACS, SAMD4B, SERINC1, SHMT2, SLC1A5,
SLC75A1, SLFN5, SUZ12, TECPR2, TMSB15A, TMX2, TRAPPC9, TRIM68, TTK, UBA3, UNC13D, VAC14, VLDLR, WWP2, ZBTB40, ZDBF2, ZDHHC21, ZNF121, ZNF37A, ZNF41, ZNF438, ZNF569, ZNF607, ZNF646, ZNF780A
